Gene list: PMC5355058-oncotarget-08-12820-s003.xlsx-Exclusive DM genes-N1 X CRC DMPK
Species: Homo sapiens
Database: Enrichr library Rummagene kinases
Study: PMC5355058
Set type: gene sets mined from supplementary tables of open-access papers
Resource: https://rummagene.com/

Genes (675):
ABCC9, ABTB1, ACADS, ACOX3, ACSS3, ACTN2, ADAMTS1, ADAMTS18, ADAR, ADCY2, ADCY4, ADCY6, ADRA1B, AGAP1, AGRN, AIFM3, AJUBA, AKNA, ALKAL1, ALX3, AMDHD2, AMIGO3, ANKRD13B, ANKRD34B, ANKS1B,
ANO5, ANO8, ANXA2, ANXA2P2, AP1G2, AP4M1, APOBR, ARHGAP27, ARHGEF26, ASB18, ASXL1, ATP11A, ATP6V0E2, AVPR1A, B3GAT2, B3GNT7, BABAM2, BAG6, BASP1, BCKDK, BHMT2, BLOC1S2, BMP4, BMP7, BRD2,
BTBD3, BTNL9, C1QL4, C1QTNF12, CA9, CABLES1, CABP7, CACNA1B, CACNA1C, CACNA1D, CACNA1I, CACNA2D1, CACNA2D4, CACNB1, CALHM2, CALY, CARMIL2, CCDC106, CCDC178, CCDC184, CCDC8, CCDC90B, CD109, CD38, CD8A,
CDK11A, CDK11B, CDK5R1, CFAP184, CFL1, CHD8, CHFR, CHMP4B, CHMP4BP1, CHRNA3, CHRNE, CHTF8, CIRBP, CLDN4, CLDN6, CLIC1, CLIC4, CLN3, CMTM1, CMTM2, CNR1, CNTN4, COL14A1, COL18A1, COL2A1,
COL6A5, COLEC12, COPS5, COX19, CPEB1, CPT1C, CPXM1, CR2, CSMD2, CSNK2B, CSPP1, CSRP1, CTAGE1, CTAGE15, CTAGE4, CTAGE6, CTAGE8, CTAGE9, CTBP1, CTNNA2, CTPS1, CXCL1, CXCL2, CXCL3, CYGB,
CYP2S1, CYTH2, DAAM2, DAB2IP, DAPK3, DAXX, DBNDD2, DCAF4, DCAF4L1, DCAF4L2, DCHS2, DCLK1, DERPC, DES, DGKZ, DISC1, DISP3, DKK3, DLL3, DLX6, DMGDH, DMRTA1, DNAH11, DNAJC6, DNM3,
DOK1, DRD4, DSCAM, DUSP6, DYNLT5, EBF4, ECEL1, EDARADD, EDIL3, EFCC1, EGFR, EGLN2, EGR4, EID3, EIF4E1B, EIF4EBP2, ELFN1, ELMO1, EML1, EMX1, EMX2, ENC1, EPB41L3, EPHA4, EPHA6,
EPHB3, EPHB4, EPHX3, EPO, EPS8L1, ETS1, EVX1, EXOC3L2, F11R, FAM181B, FANK1, FARSA, FAT1, FBLIM1, FBLL1, FBXL8, FBXW9, FERMT3, FHL2, FLOT1, FOXB1, FOXB2, FOXD4, FOXD4L1, FOXD4L3,
FOXD4L4, FOXD4L5, FOXD4L6, FOXF2, FSCN1, FSTL1, FUS, FUT9, FZD1, GAD1, GAL3ST3, GALNT13, GALNT2, GAMT, GAREM2, GAS1, GATA2, GBGT1, GDF7, GFI1, GJA3, GLDC, GLT1D1, GMPPA, GNB2,
GPANK1, GPC2, GPER1, GPNMB, GPR139, GPRC5C, GSC, GSDME, GSTP1, GSX2, H2BC18, H3C13, H3C14, H3C15, H4C1, H4C11, H4C12, H4C13, H4C14, H4C15, H4C16, H4C2, H4C3, H4C4, H4C5,
H4C6, H4C8, H4C9, HAS2, HCN2, HENMT1, HHIP, HK2, HLTF, HOXA3, HOXA4, HOXA5, HOXA6, HOXD10, HOXD12, HPGD, HS3ST3B1, HS6ST1, HSF4, ICAM4, IGSF21, IHH, INAVA, INHBA, INHBB,
INPP1, INPP5D, IQCN, IRX3, ISL1, ITGAM, ITGB1, ITGB4, ITM2C, ITPKB, IZUMO1, JAKMIP1, JHY, JPH4, KCND2, KCNJ12, KCNJ18, KCNJ3, KCNK10, KCNK16, KCNQ4, KCNS3, KCTD1, KHDRBS2, KIF19,
KLF6, KLHDC7B, KLHDC8A, KLHL40, KLK8, KLK9, KMT5B, KRABD3, KY, LAMP1, LBH, LBX2, LDB1, LEFTY1, LEPR, LHCGR, LHFPL3, LHX1, LHX4, LHX6, LINGO3, LMO2, LMX1A, LOXL2, LOXL3,
LPXN, LRATD2, LRMDA, LRP1B, LRRC45, LRRC4B, LRRFIP1, LRRN4, LRRTM1, LTBP4, LY6K, LYPD1, MAB21L1, MACROD1, MAFA, MAL2, MAP3K6, MATK, MBP, MC3R, MCM7, MED12L, MEF2D, MEGF8, MEIOC,
MEPCE, METTL24, MEX3B, MFN2, MIA2, MICALL2, MINDY1, MKS1, MME, MMP23B, MN1, MNX1, MOXD1, MROH6, MRPL15, MSH5, MST1, MST1L, MT1X, MT2A, MTNR1B, MYG1, MYO3A, NAV1, NBEA,
NCOA4, NDRG2, NEDD4L, NEFL, NEUROG1, NFKBIA, NFRKB, NGFR, NHLRC4, NHSL3, NID2, NINL, NIPAL4, NKPD1, NKX1-2, NKX6-2, NLGN1, NLRP6, NOLC1, NOTCH1, NOVA1, NPPC, NPTX2, NR2F1, NR2F2,
NR5A1, NRCAM, NRIP3, NRM, NRN1, NRP2, NT5C, NTN1, NTSR1, ODC1, OR2B11, OSBPL5, OSR1, OTOP3, P2RX2, P4HTM, PAK5, PAPLN, PAQR7, PARP10, PCDHAC1, PDE4B, PDE4C, PDGFA, PDGFB,
PDZD2, PDZRN3, PFDN5, PGLYRP1, PGLYRP2, PHYHIPL, PIF1, PIGC, PITX2, PKD1, PKD2L1, PKIA, PKLR, PKN1, PKNOX2, PLPPR4, PLVAP, PLXNA4, PNMA2, PODXL2, POLRMT, POM121L12, POM121L2, POPDC1, POU4F1,
PPFIA4, PPP1R10, PPP1R18, PPP1R3C, PPP2R5C, PPT2, PRDM6, PREX1, PRKN, PRPF8, PRRC2A, PRRT4, PRUNE1, PTGER1, PTPRO, RAB11FIP4, RAB6B, RAC3, RALBP1, RAP1A, RARRES2, RASAL3, RBFOX1, RBKS, RBL2,
RBM24, RBM38, RELN, RFFL, RFX8, RGL3, RHBDF1, RHOT2, RIC3, RILP, RIMBP2, RIMS1, RNF122, RNF123, RNF144A, RNF150, RNF207, RPL13, RPRM, RSPO1, RUMY1, RUMY2, RUMY3, RUMY4, RUNX3,
S1PR1, S1PR5, SACK1B, SACK1H, SARM1, SCGB3A1, SCN5A, SCOC, SCRN2, SCUBE1, SEC14L1, SEC14L5, SFN, SFRP5, SFT2D3, SH2D2A, SH3GL3, SHE, SHH, SHISA7, SHISA9, SHISAL2A, SHOX2, SKI, SLC16A1,
SLC16A12, SLC25A21, SLC25A3, SLC26A4, SLC35B3, SLC35C1, SLC40A1, SLC4A11, SLC6A7, SLC7A5, SLC9B2, SLCO4C1, SLFN11, SLFN13, SLFNL1, SMAD7, SNCB, SNX8, SOCS5, SORBS3, SOWAHC, SOX1, SOX2, SOX7, SOX8,
SP8, SPOCK3, SPRED3, SPX, SQLE, SQSTM1, SRP68, SSBP4, SSH3, ST8SIA1, ST8SIA2, STAG3, STARD3, STEAP2, STK38L, STOM, SUB1, SUN1, SUPT16H, SYCN, SYN2, SYNGR3, SYT10, SYT14, TADA2B,
TAL1, TAMALIN, TCL1A, TDRP, TECTA, TET1, TFAP2C, TFAP2E, TGFB1I1, TGIF1, THTPA, TIAM1, TIAM2, TIPE3, TLX3, TMC2, TMEM121, TMEM131, TMEM132C, TMEM145, TMEM163, TMEM25, TMEM259, TMEM51, TMEM74,
TNRC18, TOMM20L, TOR4A, TRAF6, TRAPPC9, TRIM3, TRIM54, TRMU, TRPC4AP, TRPM2, TRPS1, TSLP, TSPAN11, TTLL1, TUBA8, TUBB, TXNRD1, UBE2L6, UCN, ULK1, USH1C, UTF1, UTP4, VARS2, VPS35L,
VPS37B, VTN, VWA2, WDR1, WDR6, WDR90, WFDC1, WIPI2, WNT16, WNT6, WNT7B, WNT9B, WWTR1, YBX2, YPEL3, YPEL4, YWHAH, ZBTB12, ZBTB16, ZEB2, ZFP91, ZFYVE21, ZIC5, ZKSCAN7, ZMYND11,
ZNF107, ZNF148, ZNF208, ZNF219, ZNF280B, ZNF334, ZNF354A, ZNF382, ZNF467, ZNF493, ZNF518A, ZNF518B, ZNF569, ZNF582, ZNF600, ZNF629, ZNF670, ZNF692, ZNF729, ZNF804B, ZNF831, ZNF852, ZNF91, ZNF99, ZNRF3
